protein localization to heterochromatin
Macaca mulatta, Gene Ontology annotations

Any process in which a protein is transported to, or maintained at, a part of a chromosome that is organized into heterochromatin.

Identifier: GO:0097355
Synonyms: protein localisation to heterochromatin
Parent terms: is a protein localization to chromatin
Aspect: biological process
Evidence codes: IBA biological aspect of ancestor; IEA electronic annotation

Genes annotated directly (3):
- CBX5 (chromobox 5): involved in, IEA
- PPHLN1 (periphilin 1): involved in, IBA; IEA
- TASOR (transcription activation suppressor): involved in, IBA; IEA
